Organism: Caenorhabditis elegans
Source: WormEnrichr library GO Biological Process GeneRIF
Set type: genes linked to the term through PubMed papers that mention both

Genes (21):
- bath-42 (BTB and MATH domain-containing protein 42)
- bec-1 (Beclin homolog)
- cha-1 (Choline O-acetyltransferase)
- cho-1 (High-affinity choline transporter 1)
- eat-6 (Sodium/potassium-transporting ATPase subunit alpha)
- egl-30 (Guanine nucleotide-binding protein subunit alpha)
- gar-3 (Muscarinic acetylcholine receptor gar-3)
- lgg-1 (Protein lgg-1)
- oig-4 (Immunoglobulin domain-containing protein oig-4)
- pde-4 (Phosphodiesterase;putative 3',5'-cyclic-AMP phosphodiesterase pde-4)
- ric-3 (Resistance to inhibitors of cholinesterase protein 3)
- snf-6 (Sodium-dependent acetylcholine transporter)
- sup-1 (Protein SUP-1)
- tom-1 (Lethal giant larvae homologue 2 domain-containing protein;V-SNARE coiled-coil homology domain-containing protein)
- unc-13 (Phorbol ester/diacylglycerol-binding protein unc-13;Protein kinase C)
- unc-17 (Vesicular acetylcholine transporter unc-17)
- unc-18 (Acetylcholine regulator unc-18)
- unc-3 (Transcription factor unc-3)
- unc-41 (Putative stoned B-like protein)
- unc-50 (Protein unc-50)
- unc-51 (Serine/threonine-protein kinase unc-51)

Gene list: acetylcholine transport (GO:0015870)
